microRNA set: alpha-ketoglutarate transmembrane transporter activity (GO:0015139)
Species: Mus musculus
Database: miEAA, GO Annotations indirect mature

microRNAs (8):
- mmu-miR-362-5p
- mmu-miR-466d-5p
- mmu-miR-466i-5p
- mmu-miR-466k
- mmu-miR-466l-5p
- mmu-miR-466n-5p
- mmu-miR-592-5p
- mmu-miR-669n
